Organism: Homo sapiens
Source: GTRD 20.06
Method: at least one ChIP-seq meta-cluster of the factor in the promoter, -1000 to +100 bp from the transcription start site

Bound genes (15):
CASC3, CBX3, CROCCP3, DHX29, ENSG00000254929, GLG1, GOLM2, HNRNPA2B1, KLHDC9, MTREX, RND1, STAT6, STX6, TTC1, Y_RNA

Factor: ZNF19 (zinc finger protein 19)
